Organism: Gallus gallus
Source: miRDB v6.0
Method: targets predicted by MirTarget, scored from 50 to 100; a score above 80 is most likely real

Predicted targets, score 80 to 90 (19):
- FEZF2 (FEZ family zinc finger 2)
- LOC101751279 (keratin-associated protein 10-4-like)
- PTP4A3 (protein tyrosine phosphatase 4A3)
- TMEM259 (transmembrane protein 259)
- ROBO4 (roundabout guidance receptor 4)
- ARL13B (ADP ribosylation factor like GTPase 13B)
- SLC38A12 (solute carrier family 38 member 12)
- KRT5 (keratin 5)
- SMARCD1 (SWI/SNF related, matrix associated, actin dependent regulator of chromatin, subfamily d, member 1)
- TMEM106B (transmembrane protein 106B)
- RSPH9 (radial spoke head component 9)
- ZC3H10 (zinc finger CCCH-type containing 10)
- TNRC18 (trinucleotide repeat containing 18)
- SPAG6 (sperm associated antigen 6)
- CLIC4 (chloride intracellular channel 4)
- LOC427973 (claudin-8)
- HOXC12 (homeobox C12)
- CRTC1 (CREB regulated transcription coactivator 1)
- PRKG1 (protein kinase, cGMP-dependent, type I)

Predicted targets, score 90 to 100 (7):
FAM131A, PDGFB, SLC29A4, NFKBIB, CHST12, RTN4, CHMP2A

Transcript models since retired from RefSeq, score 80 or more (15):
- XM_015294113
- XM_015281594
- XM_015295734
- XM_015302690
- XM_015294111
- XM_015294361
- NM_204265
- XM_015278708
- XM_015294351
- XM_015294110
- XM_004946512
- XM_015273064
- XM_015297599
- XM_015273066
- XM_015283710

microRNA: gga-miR-1606
